Organism: Homo sapiens
Source: Enrichr library PFOCR Pathways 2023
Set type: genes read from a pathway figure of a published paper
Resource: https://pfocr.wikipathways.org/

Genes (47):
- H2AC14 (H2A clustered histone 14)
- ASF1B (anti-silencing function 1B histone chaperone)
- ACO1 (aconitase 1)
- MVD (mevalonate diphosphate decarboxylase)
- ALDOC (aldolase, fructose-bisphosphate C)
- H2AX (H2A.X variant histone)
- UQCRH (ubiquinol-cytochrome c reductase hinge protein)
- CBX1 (chromobox 1)
- HMGA1B
- GCDH (glutaryl-CoA dehydrogenase)
- EHMT2 (euchromatic histone lysine methyltransferase 2)
- HMGB2 (high mobility group box 2)
- CTCF (CCCTC-binding factor)
- RNF2 (ring finger protein 2)
- CBX8 (chromobox 8)
- H3C1 (H3 clustered histone 1)
- CHAF1B (chromatin assembly factor 1 subunit B)
- BCKDHB (branched chain keto acid dehydrogenase E1 subunit beta)
- H2AC10
- FAHD2A (fumarylacetoacetate hydrolase domain containing 2A)
- DHCR7 (7-dehydrocholesterol reductase)
- HMGCS1 (3-hydroxy-3-methylglutaryl-CoA synthase 1)
- RBBP5 (RB binding protein 5, histone lysine methyltransferase complex subunit)
- NASP (nuclear autoantigenic sperm protein)
- MEN1 (menin 1)
- NDUFAB1-PS
- MTA2 (metastasis associated 1 family member 2)
- CHD1 (chromodomain helicase DNA binding protein 1)
- HDAC3 (histone deacetylase 3)
- CHD8 (chromodomain helicase DNA binding protein 8)
- KDM5C (lysine demethylase 5C)
- NPM1 (nucleophosmin 1)
- HMGA1 (high mobility group AT-hook 1)
- HSD17B12 (hydroxysteroid 17-beta dehydrogenase 12)
- ACOX1 (acyl-CoA oxidase 1)
- NDUFAB1 (NADH:ubiquinone oxidoreductase subunit AB1)
- KAT8 (lysine acetyltransferase 8)
- FADS2 (fatty acid desaturase 2)
- FDPS (farnesyl diphosphate synthase)
- KDM4A (lysine demethylase 4A)
- H3C4 (H3 clustered histone 4)
- H4C4 (H4 clustered histone 4)
- UQCRH-PS1
- H4C1 (H4 clustered histone 1)
- CENPF (centromere protein F)
- SLC25A3 (solute carrier family 25 member 3)
- H1-4 (H1.4 linker histone, cluster member)

Gene list: PMC4383314 F3
Study: PMC4383314
